GO term: catalytic activity, acting on a protein
Species: Caenorhabditis elegans
Database: Gene Ontology annotations
Description: Catalytic activity that acts to modify a protein.
Identifier: GO:0140096
Parent terms: is a catalytic activity
Child terms with annotated genes: peptidyl-prolyl cis-trans isomerase activity (31); protein disulfide isomerase activity (12); protein-glutamine gamma-glutamyltransferase activity (3); arginyl-tRNA--protein transferase activity (1); biotin--[biotin carboxyl-carrier protein] ligase activity (1); dihydrolipoyllysine-residue succinyltransferase activity (1); dolichyl-phosphate-mannose-protein mannosyltransferase activity (2); holocytochrome-c synthase activity (1); peptidylamidoglycolate lyase activity (2); polypeptide N-acetylgalactosaminyltransferase activity (9); protein kinase activity (424); phosphoprotein phosphatase activity (175); dihydrolipoyllysine-residue acetyltransferase activity (2); peptide-methionine (S)-S-oxide reductase activity (1); peptidase activity (406); protein methyltransferase activity (65); protein prenyltransferase activity (4); palmitoyl-(protein) hydrolase activity (8); procollagen-lysine 5-dioxygenase activity (1); protein-tyrosine sulfotransferase activity (2); microtubule severing ATPase activity (5); ubiquitin-like modifier activating enzyme activity (8); protein-disulfide reductase activity (40); glutaminyl-peptide cyclotransferase activity (1); deoxyhypusine monooxygenase activity (1); protein-cysteine S-acyltransferase activity (17); protein-phosphatidylethanolamide deconjugating activity (2); ubiquitin-like protein transferase activity (161); protein xylosyltransferase activity (1); peptidyl-proline dioxygenase activity (8); protein lysine deacetylase activity (13); peptide-methionine (R)-S-oxide reductase activity (1); lipoyl(octanoyl) transferase activity (1); procollagen glucosyltransferase activity (1); protein adenylylhydrolase activity (1); peptide-O-fucosyltransferase activity (2); procollagen galactosyltransferase activity (2); protein methylesterase activity (1); microtubule plus end polymerase activity (3); peptidyl-aspartic acid 3-dioxygenase activity (1); protein-glutamic acid ligase activity (4); protein-N-terminal glutamine amidohydrolase activity (1); peptidyl-lysine 5-dioxygenase activity (1); protein O-acetylglucosaminyltransferase activity (2); protein-ribulosamine 3-kinase activity (1); [protein]-3-O-(N-acetyl-D-glucosaminyl)-L-serine/L-threonine O-N-acetyl-alpha-D-glucosaminase activity (1); peptidyl-arginine 3-dioxygenase activity (1); catalytic activity, acting on a glycoprotein (21); protein N-acyltransferase activity (27); ADP-ribosylglutamate-[protein] hydrolase activity (1); protein demethylase activity (16); histone modifying activity (107); RNA polymerase II CTD heptapeptide repeat modifying activity (10); NAD-dependent protein lysine deacylase activity (4); protein asparagine deamidase activity (1); NAD+-protein mono-ADP-ribosyltransferase activity (3)
Aspect: molecular function
Further genes annotated only to more specific terms: 1482
Evidence codes: IEA electronic annotation

Genes annotated directly (2):
- F32H5.1 (Peptidase C1A papain C-terminal domain-containing protein): enables, IEA
- usp-50 (ubiquitinyl hydrolase 1): enables, IEA
